microRNA set: CALHM3
Species: Homo sapiens
Database: miEAA, miRTarBase mature

microRNAs (1):
hsa-miR-335-5p
